# Nephrotic syndrome ocular anomalies

Organism: Homo sapiens
Source: Enrichr library Rare Diseases AutoRIF ARCHS4 Predictions
Set type: genes associated with a disease
Resource: https://amp.pharm.mssm.edu/geneshot/

Genes (200):
ABL1 ACTN1 ACTN4 ADAM15 ADAM9 ADCY6 AFAP1 AGRN AJUBA ANKRD52 AP2B1 AP2M1 AP3D1 APLP2 APP ARFGAP1 ARHGAP23 ARHGAP35 ARHGEF17 ASPH ATN1 ATP1A1 ATRN BCAM BCAR1
BCAR3 BCL2L2 BCL9L BLTP2 BMP1 BOK BSG CALR CANX CAPN2 CAPNS1 CAVIN1 CCND1 CD151 CDC42BPB CDC42EP1 CEP170B CHPF CHST3 CKAP4 CLIC4 CLPTM1 CNOT12 CNTNAP1 COL16A1
COL18A1 COL4A2 COL5A1 COPG1 CRIM1 CRTAP CSRP1 CTIF CTNNA1 CTNND1 DAB2IP DAG1 DKK3 DOCK1 DYNC1H1 ECE1 EHD2 EIF4G1 EPHA2 EPHB4 EPS8L2 EVC EXT1 EXT2 FAM168B
FKBP10 FLNA FLNB FN1 FSTL1 FSTL3 GALNT2 GANAB GAS6 GIPC1 GNA11 GNG12 GPC1 GPR107 HDLBP HEG1 HYOU1 INF2 INPPL1 INTS1 ITGA2 ITGA3 ITGB1 ITGB5 ITPR3
KIF1C KIFC3 KIRREL1 KLC2 LAMA5 LAMB1 LAMB2 LAMC1 LASP1 LMNA LOXL2 LRP5 LRRC59 LTBP3 LZTS2 MAN1B1 MAP4 MEGF8 MGAT4B MICAL2 MINK1 MMP14 MPRIP MRC2 MYH9
MYO1C MYOF NCKAP1 NCOR2 NDST1 NFE2L1 NIBAN2 NOMO1 NOMO2 NT5E OSMR P4HB PARVA PFKP PIEZO1 PIP5K1C PKM PLCB3 PLOD1 PLOD3 PLXNA1 PLXNB2 POFUT1 POFUT2 PTK7
PTPA PTPN11 PTPN23 PTPRF PTPRK PTPRM PVR PXDN PYGB RAB11FIP5 RAD23B RANGAP1 RHBDF1 RHOC RRBP1 SCAF1 SCRIB SDF4 SEC61A1 SERPINH1 SH3BP4 SHC1 SLC12A4 SLC39A7 SLC4A2
SMTN SNX33 SPATA20 SPTBN1 SURF4 SYDE1 TAOK2 TBC1D9B TEAD1 TIMP2 TINAGL1 TMEM132A TMEM184B TMEM63B TNFRSF12A TOM1L2 TPM4 TRAM2 TRIO TSPAN9 UBA1 VCL YAP1 ZC3H7B ZDHHC5
